microRNA set: PRICKLE3
Species: Homo sapiens
Database: miEAA, miRTarBase mature

microRNAs (2):
hsa-miR-106b-3p hsa-miR-26b-5p
